GO term: GMP salvage
Species: Gallus gallus
Database: Gene Ontology annotations
Description: Any process which produces guanosine monophosphate from derivatives of it, without de novo synthesis.
Identifier: GO:0032263
Parent terms: is a GMP biosynthetic process; is a purine ribonucleotide salvage
Aspect: biological process
Evidence codes: IBA biological aspect of ancestor; IEA electronic annotation

Genes annotated directly (1):
- LOC769866 (hypoxanthine-guanine phosphoribosyltransferase-like): involved in, IBA

Genes annotated directly: involved in, IEA (4):
ADA ADK AMPD1 APRT
